pyruvate catabolic process
Sus scrofa, Gene Ontology annotations

The chemical reactions and pathways resulting in the breakdown of pyruvate, 2-oxopropanoate.

Identifier: GO:0042867
Synonyms: pyruvate breakdown; pyruvate catabolism; pyruvate degradation
Parent terms: is a pyruvate metabolic process; is a monocarboxylic acid catabolic process
Child terms with annotated genes: pyruvate fermentation (2)
Aspect: biological process
Evidence codes: IEA electronic annotation

Genes annotated directly (3):
- LDHA (lactate dehydrogenase A): involved in, IEA
- LDHC (lactate dehydrogenase C): involved in, IEA
- SLC16A3 (solute carrier family 16 member 3): involved in, IEA

Further genes annotated to more specific terms (1):
- LDHB (lactate dehydrogenase B)
